GO term: nuclear glucocorticoid receptor activity
Species: Gallus gallus
Database: Gene Ontology annotations
Description: A nuclear receptor activity regulated by glucocorticoid binding and modulating the transcription of specific gene sets transcribed by RNA polymerase II.
Identifier: GO:0004883
Parent terms: is a nuclear steroid receptor activity
Aspect: molecular function
Evidence codes: IEA electronic annotation

Genes annotated directly (1):
- NR3C1 (nuclear receptor subfamily 3 group C member 1): enables, IEA
